Gene list: GOBP_RESPONSE_TO_LIGHT_INTENSITY
Species: Homo sapiens
Database: MSigDB 2026.2.Hs, GO biological process
Description: response to light intensity
Exact source: GO:0009642

Members (11):
CAT, GNAT1, GNAT2, KCNC1, KCNC2, MT-ND3, PRPH2, SCN11A, SLC24A1, SLC24A2, SLC24A4
